AZARIBINE
Homo sapiens, DGIdb

Targets (4):
- AR (androgen receptor): DTC
- SMN1 (survival of motor neuron 1, telomeric): DTC
- SMN2 (survival of motor neuron 2, centromeric): DTC
- UMPS (uridine monophosphate synthetase): inhibitor; ChEMBL
